congenital adrenal insufficiency
Caenorhabditis elegans, Alliance of Genome Resources disease annotations

An adrenal gland disease that is characterized by cortisol deficiency, hypoaldosteronism and excessive or insufficient sex hormones, has material basis in the mutation in the gene for 21-hydroxylase, 11beta-hydroxylase, 3beta-hydroxysteroid, 17alpha-hydroxylase or 20,22-desmolase.

Identifier: DOID:0050546
Synonyms: congenital adrenal insufficiency, with 46,XY sex reversal; CONGENITAL ADRENAL INSUFFICIENCY WITH 46, XY SEX REVERSAL OR 46,XY DISORDER OF SEX DEVELOPMENT-ADRENAL INSUFFICIENCY DUE TO CYP11A1 DEFICIENCY; congenital adrenal insufficiency, with 46,XY sex reversal, partial or complete; CYP11A1-RELATED CONDITION; P450scc deficiency
Parent terms: is a autosomal dominant disease; is a autosomal recessive disease; is a physical disorder; is a 46,XY complete gonadal dysgenesis; is a Adrenal Insufficiency
Evidence codes: IEA electronic annotation

Associated genes (1):
- cyp-44A1 (putative cytochrome P450 CYP44): implicated via orthology, IEA based on CYP11A1 (Hsa)
